Organism: Homo sapiens
Source: singleCellBase
Tissue: Tibial articular cartilages

Markers, PMID 32616761 (5):
CCN5 COL14A1 COL1A1 COL3A1 CXCL12

Cell type: Synovial subintimal fbroblasts, Tibial articular cartilages
Papers: Synovial cell cross-talk with cartilage plays a major role in the pathogenesis of osteoarthritis
